Organism: Homo sapiens
Source: Enrichr library Azimuth Cell Types 2021
Set type: marker genes of a cell type
Resource: https://azimuth.hubmapconsortium.org/

Genes (10):
- CHRNA2 (cholinergic receptor nicotinic alpha 2 subunit)
- EGFEM1P (EGF like and EMI domain containing 1, pseudogene)
- FRAS1 (Fraser extracellular matrix complex subunit 1)
- PPP1R1C (protein phosphatase 1 regulatory inhibitor subunit 1C)
- SLC22A3 (solute carrier family 22 member 3)
- SLIT2 (slit guidance ligand 2)
- SMOC1 (SPARC related modular calcium binding 1)
- TAC3 (tachykinin precursor 3)
- TMEM132D (transmembrane protein 132D)
- VIP (vasoactive intestinal peptide)

Set: Vip+ GABAergic Neuron 3 CL0000617
